intracranial aneurysm
Homo sapiens, Harmonizome dataset DISEASES Experimental Gene-Disease Association Evidence Scores

Set type: disease
Association: gene-disease associations by integrating evidence from experimental studies
Measurement: genetic association by data aggregation from genome-wide association and other genetic association studies

Genes (13):
- RP1 (RP1 axonemal microtubule associated)
- RBBP8 (RB binding protein 8, endonuclease)
- SOX17 (SRY-box transcription factor 17)
- CNNM2 (cyclin and CBS domain divalent metal cation transport mediator 2)
- STARD13 (StAR related lipid transfer domain containing 13)
- EDNRA (endothelin receptor type A)
- BOLL (boule RNA binding protein)
- SF3B1 (splicing factor 3b subunit 1)
- ANKRD44 (ankyrin repeat domain 44)
- PLCL1 (phospholipase C like 1 (inactive))
- ALDH2 (aldehyde dehydrogenase 2 family member)
- BET1L (Bet1 golgi vesicular membrane trafficking protein like)
- GPR137B (G protein-coupled receptor 137B)
